# Laryngeal cancer

Organism: Homo sapiens
Source: miEAA, MNDR precursor

microRNAs (7):
hsa-mir-200c, hsa-mir-632, hsa-mir-375, hsa-mir-23a, hsa-mir-217, hsa-mir-21, hsa-mir-34a
